Organism: Mus musculus
Source: Gene Ontology annotations
Aspect: biological process
Evidence codes: IMP mutant phenotype

Genes annotated directly (1):
- Rfx3 (regulatory factor X, 3 (influences HLA class II expression)): involved in, IMP PMID:20413507

GO term: type B pancreatic cell maturation
A developmental process, independent of morphogenetic (shape) change, that is required for a type B pancreatic cell to attain its fully functional state. A type B pancreatic cell is a cell located towards center of the islets of Langerhans that secretes insulin.
Identifier: GO:0072560
Synonyms: pancreatic B cell maturation; pancreatic beta cell maturation
Parent terms: is a epithelial cell maturation; part of type B pancreatic cell development
